Organism: Homo sapiens
Source: Harmonizome dataset HMDB Metabolites of Enzymes
Set type: metabolite
Association: protein-metabolite associations by manual literature curation
Measurement: association by literature curation

Genes (34):
- APOA1 (apolipoprotein A1)
- APOA4 (apolipoprotein A4)
- APOA5 (apolipoprotein A5)
- APOB (apolipoprotein B)
- APOC3 (apolipoprotein C3)
- APOE (apolipoprotein E)
- CD36 (CD36 molecule (CD36 blood group))
- CEL (carboxyl ester lipase)
- CES1 (carboxylesterase 1)
- CETP (cholesteryl ester transfer protein)
- CPT1A (carnitine palmitoyltransferase 1A)
- CPT1B (carnitine palmitoyltransferase 1B)
- CPT2 (carnitine palmitoyltransferase 2)
- DGAT1 (diacylglycerol O-acyltransferase 1)
- DGAT2 (diacylglycerol O-acyltransferase 2)
- LIPA (lipase A, lysosomal acid type)
- LIPC (lipase C, hepatic type)
- LIPE (lipase E, hormone sensitive type)
- LIPF (lipase F, gastric type)
- LIPG (lipase G, endothelial type)
- LPL (lipoprotein lipase)
- MGLL (monoglyceride lipase)
- MOGAT1 (monoacylglycerol O-acyltransferase 1)
- MOGAT2 (monoacylglycerol O-acyltransferase 2)
- MOGAT3 (monoacylglycerol O-acyltransferase 3)
- MTTP (microsomal triglyceride transfer protein)
- P4HB (prolyl 4-hydroxylase subunit beta)
- PLB1 (phospholipase B1)
- PNLIP (pancreatic lipase)
- PNLIPRP1 (pancreatic lipase related protein 1)
- PNLIPRP2 (pancreatic lipase related protein 2 (gene/pseudogene))
- PNPLA3 (patatin like domain 3, 1-acylglycerol-3-phosphate O-acyltransferase)
- PNPLA4 (patatin like domain 4, phospholipase and triacylglycerol lipase)
- SLC27A1 (solute carrier family 27 member 1)

Gene list: TG(20:3(5Z,8Z,11Z)/20:4(8Z,11Z,14Z,17Z)/20:4(5Z,8Z,11Z,14Z))
Link: http://www.hmdb.ca/metabolites/HMDB51326
